Organism: Xenopus laevis
Source: Gene Ontology annotations
Aspect: molecular function
Evidence codes: IEA electronic annotation; ISS sequence or structural similarity

Genes annotated directly (2):
- oxa1l.L (oxidase (cytochrome c) assembly 1-like L homeolog): enables, IEA
- cox18.L (cytochrome c oxidase assembly factor COX18r L homeolog): enables, IEA

Genes annotated directly: contributes to, ISS (8):
- emc1.L
- emc10.L
- emc2.L
- emc2.S
- emc4.L
- emc6.S
- mmgt1.L
- mmgt1.S

GO term: membrane insertase activity
Binds transmembrane domain-containing proteins and mediates their integration into a membrane.
Identifier: GO:0032977
Parent terms: is a protein carrier activity
